Gene list: PMC3435504-msb201237-s2.xls-Supp Table 4b-WT1 WT1
Species: Homo sapiens
Database: Enrichr library Rummagene transcription factors
Study: PMC3435504
Set type: gene sets mined from supplementary tables of open-access papers
Resource: https://rummagene.com/

Genes (540):
AACS, AAK1, ABCB9, ABHD14A, ABR, ABTB2, ACACA, ACOT7, ACTR3B, ADAM11, ADGRB2, ADRA2A, AGPAT4, AKR1C1, AKR1C2, AKR1C3, AKR1C4, ALDOA, ALDOC, AMOT, AMOTL2, AMPD2, ANAPC13, ANKMY2, ANKRD12,
ANKRD28, ANKRD46, ANKS1B, ANTKMT, ANXA11, ANXA6, AP1S1, AP3B2, AP3M2, APBB3, APLP1, ARF3, ARFGAP2, ARHGEF17, ARHGEF3, ARHGEF9, ARPC5L, ARPP19, ASIC1, ASPHD1, ASS1, ASTN2, ATG13, ATP1A3, ATP6V0A1,
ATP6V0C, ATP6V0E2, ATP6V1A, ATP8A1, ATP8B3, ATP9A, ATXN2, ATXN2L, AVPI1, B3GAT1, BAIAP2, BASP1, BCL11A, BCL11B, BDNF, BEGAIN, BIN1, BIRC8, BRD3, BSCL2, BUB1B-PAK6, C2CD2L, CA11, CACNB1, CACNB3,
CADPS2, CALM3, CAMK1D, CAMK2B, CAMK2G, CAMK2N1, CAMK4, CAP2, CASKIN2, CBX4, CBX6, CCDC92, CCNA1, CCNG2, CCP110, CD55, CD83, CDC42BPB, CDK5, CDK5R1, CDK5R2, CELSR3, CEND1, CEP170B, CEP68,
CHD3, CHERP, CHRD, CHST1, CHST15, CISD1, CLIP3, CLSTN1, CLSTN3, CLTB, CMAS, CNTNAP1, COX11, COX6A1, CPEB1, CPNE7, CRLF1, CRTC1, CRYM, CRYZL1, CSNK1G2, CTIF, CTNNBIP1, CUL2, CUX1,
CXADR, CYP26B1, CYP46A1, DBP, DCAF11, DCAF6, DCTN1, DCUN1D2, DDHD2, DDN, DENND4B, DHCR24, DMXL2, DNAJB2, DNM1, DOCK3, DOT1L, DPF1, DUSP8, DVL1, DVL1P1, ECPAS, EEF1A2, EFNA5, EFNB3,
EGR3, EHBP1L1, ENO2, ENSA, ENTPD6, EPS15, ETS2, EXOC3, EZH1, FA2H, FABP3, FABP6, FAM131A, FAM162A, FAM171A1, FAM20B, FAM216A, FASN, FBXO24, FBXO34, FGF12, FKBP4, FLRT2, FN3KRP, FOXJ2,
FRS3, GABARAPL1, GABARAPL3, GAD1, GADD45G, GAS6, GDE1, GET1, GFOD1, GIT1, GMEB2, GNAI1, GNAS, GNAZ, GNB5, GNG3, GOT1, GPER1, GPI, GPR137, GPR162, GRIN2A, GSE1, HABP4, HBA1,
HBA2, HCFC1R1, HDAC4, HDAC5, HDGFL3, HECW1, HIP1R, HIPK2, HIVEP1, HIVEP2, HK1, HLF, HOMER1, HOXB9, HOXC11, HPCA, HR, HSP90AB1, HSP90AB3P, IBA57, ICAM5, IGF2, IKBKG, IL11, ILF3,
INPP5F, IQSEC1, IRF2BP1, IRS1, ITPKA, ITPR3, JAG2, KAT6B, KCMF1, KCNJ4, KCNMA1, KCTD2, KIAA0232, KIAA1549L, KIF5A, KIF5C, KLC2, KLHDC3, KLHL26, LARGE1, LDB1, LDOC1, LHX1, LHX6, LIG4,
LPCAT4, LPIN1, LRP8, LRRC8B, LSS, MACIR, MAD2L1BP, MADD, MAP1B, MAP2, MAP3K10, MAP3K11, MAP3K9, MAP6D1, MAP7D1, MAPK3, MAPK6, MAPK8IP2, MAPRE3, MAPT, MARF1, MARK4, MDH2, MEF2C, MFSD6,
MICAL2, MICU1, MISP, MLLT11, MLLT3, MMD, MMS19, MOAP1, MORF4L2, MPP2, MPP3, MRTFB, MSANTD3-TMEFF1, MSRB2, MTCH1, MTPAP, MTSS2, MXI1, MYCBP2, MYL10, NACAD, NACC2, NALF1, NAPA, NCDN,
NCOA2, NCOR2, NDRG3, NECAB2, NECAB3, NEFH, NFATC1, NISCH, NPDC1, NPTX1, NR1D1, NR1D2, NR2C2, NR2F6, NR4A1, NR4A2, NR6A1, NRGN, NRSN2, NSD1, NT5DC3, NUAK1, NUCKS1, OAT, OGFR,
OLFM1, OPTN, OXR1, P2RX5, P4HTM, PAIP2B, PAK1, PAK6, PALM, PANK2, PANK4, PCNT, PDE2A, PDE4A, PDP1, PDS5B, PEA15, PGAM1, PGAM4, PI4KA, PIN1, PIP4K2B, PIP4K2C, PIP5K1C, PITPNM1,
PITRM1, PKNOX1, PKP4, PLCB4, PLD3, PLEKHA5, PLEKHH3, PLPP2, PLPPR2, PLXNA2, PNPLA6, POLR2A, POLR3K, POP7, PPA1, PPFIA3, PPM1H, PPP1R13B, PPP1R9A, PRDM2, PRKAG2, PRKAR1B, PRKAR2B, PRKCD, PRKCE,
PTGDS, PTK2B, PTK6, PTPN3, PTPN4, PTPRN, R3HDM1, RAB11FIP5, RAB15, RAB26, RAB3A, RAB3IL1, RAB40A, RAB40AL, RAB40B, RAB40C, RAB4B, RAB6B, RABGAP1L, RASL11B, RBFOX2, REPS2, RETREG2, RGS20, RGS4,
RGS7, RHBDL2, RHEB, RHOBTB2, RNF44, RPH3A, RPL5, RPS6KA2, RPS6KC1, RREB1, RTN1, RTN2, RTN3, RUBCN, RUNDC3A, RUSC1, RXRA, S100A1, S1PR2, SCG5, SCN1B, SEC14L5, SELENBP1, SEMA4A, SEZ6L2,
SGSM2, SHANK1, SHTN1, SIAH1, SIRPA, SLC12A5, SLC16A6, SLC17A7, SLC1A4, SLC25A12, SLC25A22, SLC25A23, SLC2A8, SLC30A3, SLC7A8, SLC8A2, SLC9A6, SLIT3, SLITRK5, SMAD7, SMARCA2, SMARCD3, SMPD3, SNRNP25, SOCS1,
SPATA20, SPHK1, SPIN1, SPTBN1, SPTBN4, SQSTM1, SRPK2, SS18L1, SSTR2, SSX2IP, STARD8, STAT6, STAU2, STMN3, STRN4, STXBP1, SULT1A1, SULT1A2, SULT1A3, SULT1A4, SYNGR3, TBC1D17, TBC1D9, TBCC, TBCD,
TCEA2, TCF25, TEF, TERF2IP, TESK1, TESK2, TFAP4, TFE3, TFPT, TGFB1, THOC7, THY1, TLE5, TM2D3, TMCC2, TMEFF1, TMEM268, TMEM59L, TMEM74B, TNK2, TNNT1, TNS2, TOLLIP, TOX, TPBG,
TPM3, TRAPPC9, TRIM3, TRIM32, TRIM37, TSPYL2, TUBA4A, TUBB3, TUBB4B, TYRO3, U2AF2, UBE2I, UBE2Z, ULK1, UNC13A, UPF2, USP5, VAMP1, VAMP2, VPS13A, WAC, WASF1, WASF3, WIZ, WNK1,
WNT10B, XIAP, YARS1, YPEL5, YWHAH, YWHAZ, ZBTB7A, ZNF365, ZNF384, ZNF444, ZNF467, ZNF580, ZNF787, ZNF804A, ZNF821
